# increased heart weight

Organism: Mus musculus
Source: Mouse Genome Informatics, Mammalian Phenotype annotations of single-gene genotypes

greater than average weight of the heart compared to controls

Genes whose perturbation gives this phenotype (400):
- Glrb: Glrb<em1(IMPC)Tcp>/Glrb<+>
- Hsd11b2: Hsd11b2<tm1Yko>/Hsd11b2<tm1Yko> PMID:10074485
- Epb41l4a: Epb41l4a<tm1b(KOMP)Mbp>/Epb41l4a<tm1b(KOMP)Mbp>
- Hivep1: Hivep1<tm1(KOMP)Mbp>/Hivep1<+>
- Far2: Far2<tm2b(KOMP)Wtsi>/Far2<tm2b(KOMP)Wtsi>
- 2810408A11Rik: 2810408A11Rik<tm1a(EUCOMM)Wtsi>/2810408A11Rik<tm1a(EUCOMM)Wtsi>
- Cyb561: Cyb561<tm1b(EUCOMM)Wtsi>/Cyb561<tm1b(EUCOMM)Wtsi>
- Rit1 (Ras-like without CAAX 1): Rit1<tm1.1Tumg>/Rit1<+> PMID:30898653
- Nppa: Nppa<tm1Unc>/Nppa<tm1Unc> PMID:7839143
- Tdo2: Tdo2<tm1b(KOMP)Mbp>/Tdo2<+>
- Hsd17b11: Hsd17b11<tm1.1(KOMP)Vlcg>/Hsd17b11<tm1.1(KOMP)Vlcg>
- Pcsk4: Pcsk4<tm1b(KOMP)Wtsi>/Pcsk4<tm1b(KOMP)Wtsi>
- Lamp2: Lamp2<tm1Psa>/Lamp2<tm1Psa> PMID:10972293; Lamp2<tm1.2Ces>/Y PMID:34459252
- Nelfa: Nelfa<em1(IMPC)Tcp>/Nelfa<+>
- Ncoa5: Ncoa5<tm1.1(KOMP)Mbp>/Ncoa5<+>
- Lilrb4b (leukocyte immunoglobulin-like receptor, subfamily B, member 4B): Lilrb4b<em1(IMPC)J>/Lilrb4b<em1(IMPC)J>
- Rab5a: Rab5a<tm1b(KOMP)Wtsi>/Rab5a<tm1b(KOMP)Wtsi>
- Ndufs3 (NADH:ubiquinone oxidoreductase core subunit S3): Ndufs3<tm1a(EUCOMM)Wtsi>/Ndufs3<+>
- Ptgis (prostaglandin I2 (prostacyclin) synthase): Ptgis<em1(IMPC)Mbp>/Ptgis<em1(IMPC)Mbp>
- Rbm20: Rbm20<em3Wguo>/Rbm20<em3Wguo> PMID:35041844
- Klhl3: Klhl3<tm1b(KOMP)Wtsi>/Klhl3<tm1b(KOMP)Wtsi>
- Zfp42: Zfp42<tm1b(KOMP)Mbp>/Zfp42<+>
- Bod1: Bod1<tm1b(KOMP)Wtsi>/Bod1<+>
- Tmem255b: Tmem255b<tm1a(EUCOMM)Hmgu>/Tmem255b<tm1a(EUCOMM)Hmgu>
- Bbox1: Bbox1<tm1b(KOMP)Wtsi>/Bbox1<tm1b(KOMP)Wtsi>
- H2-M5: H2-M5<tm1(KOMP)Wtsi>/H2-M5<tm1(KOMP)Wtsi>
- Vsig4: Vsig4<tm1b(EUCOMM)Hmgu>/Vsig4<tm1b(EUCOMM)Hmgu>
- Hspb2: Hspb2<tm1.1(KOMP)Vlcg>/Hspb2<tm1.1(KOMP)Vlcg>
- Fkbp1a: Fkbp1a<tm1Zuk>/Fkbp1a<tm1Zuk> PMID:9461216
- Ddhd1: Ddhd1<tm1a(KOMP)Wtsi>/Ddhd1<tm1a(KOMP)Wtsi>
- Plce1: Plce1<em1(IMPC)Mbp>/Plce1<em1(IMPC)Mbp>
- Spin4: Spin4<em1Jbn>/Y PMID:36927955; Spin4<em2Jbn>/Y PMID:36927955
- Fabp3 (fatty acid binding protein 3, muscle and heart): Fabp3<tm1Bin>/Fabp3<tm1Bin> PMID:10224224
- Ca7: Car7<tm1b(KOMP)Wtsi>/Car7<+>
- Resp18: Resp18<tm1.1(KOMP)Vlcg>/Resp18<tm1.1(KOMP)Vlcg>
- Ctsa: Ctsa<tm2b(EUCOMM)Hmgu>/Ctsa<tm2b(EUCOMM)Hmgu>
- Fxyd1: Fxyd1<tm1Atck>/Fxyd1<tm1Atck> PMID:15563542
- Arb2a (ARB2 cotranscriptional regulator A): Arb2a<Tg(Tyr)TpNpin>/Arb2a<Tg(Tyr)TpNpin> PMID:29311329
- Nos3: Nos3<tm1Unc>/Nos3<tm1Unc> PMID:15350840; Nos3<em1(IMPC)Mbp>/Nos3<em1(IMPC)Mbp>
- Smoc1: Smoc1<tm1b(EUCOMM)Wtsi>/Smoc1<+>
- Dcdc2c: Dcdc2c<tm1a(KOMP)Wtsi>/Dcdc2c<tm1a(KOMP)Wtsi>
- Igf2 (insulin-like growth factor 2): Igf2<tm1Rob>/Igf2<+> PMID:9389646
- Ptgs2: Ptgs2<tm1Jed>/Ptgs2<tm1Jed> PMID:11115063; Ptgs2<tm1Unc>/Ptgs2<tm1Unc> PMID:11115063
- Sfrp1: Sfrp1<tm1Bsk>/Sfrp1<tm1Bsk> PMID:14976225
- Zfp961: Zfp961<tm1.1(KOMP)Mbp>/Zfp961<tm1.1(KOMP)Mbp>
- Ank1: Ank1<ity16>/Ank1<ity16> PMID:23390527
- Pabpc4: Pabpc4<tm1a(KOMP)Wtsi>/Pabpc4<tm1a(KOMP)Wtsi>
- Slc6a3: Slc6a3<tm1b(KOMP)Wtsi>/Slc6a3<+>
- Zfpm1 (zinc finger protein, multitype 1): Zfpm1<tm1.1Geab>/Zfpm1<tm1.1Geab> PMID:19927129
- Izumo1r: Izumo1r<tm2a(KOMP)Wtsi>/Izumo1r<tm2a(KOMP)Wtsi>
- Slc2a4: Slc2a4<tm1Mch>/Slc2a4<tm1Mch> PMID:7675081; Slc2a4<tm1Jdz>/Slc2a4<tm1Jdz> PMID:14664706
- Itch: Itch<tm1b(EUCOMM)Hmgu>/Itch<tm1b(EUCOMM)Hmgu>
- Csrp3: Csrp3<tm1Crni>/Csrp3<tm1Crni> PMID:9039266; Csrp3<tm1.1Rkn>/Csrp3<tm1.1Rkn> PMID:20044516; Csrp3<tm1.1Kage>/Csrp3<tm1.1Kage> PMID:30048712
- Galnt12: Galnt12<em1(IMPC)J>/Galnt12<em1(IMPC)J>
- Stk16 (serine/threonine kinase 16): Stk16<tm1.1(KOMP)Vlcg>/Stk16<+>
- Shisa6: Shisa6<em1(IMPC)Tcp>/Shisa6<em1(IMPC)Tcp>
- Cln6 (ceroid-lipofuscinosis, neuronal 6): Cln6<tm1b(EUCOMM)Hmgu>/Cln6<tm1b(EUCOMM)Hmgu>
- Atr: Atr<tm1b(KOMP)Wtsi>/Atr<+>
- Sik1: Sik1<tm1.1(KOMP)Vlcg>/Sik1<tm1.1(KOMP)Vlcg>
- Pan2: Pan2<tm1b(KOMP)Wtsi>/Pan2<tm1b(KOMP)Wtsi>
- Rhpn1: Rhpn1<tm1b(KOMP)Wtsi>/Rhpn1<tm1b(KOMP)Wtsi>
- Fsd2: Fsd2<em1(IMPC)Mbp>/Fsd2<em1(IMPC)Mbp>
- Whrn: Whrn<wi>/Whrn<wi> PMID:5538400
- Hprt1: Hprt1<tm1Dhm>/Y PMID:15201433; Hprt1<tm1Dhm>/Hprt1<tm1Dhm> PMID:15201433
- Npr1 (natriuretic peptide receptor 1): Npr1<tm1.1Rsha>/Npr1<tm1.1Rsha> PMID:23464624; Npr1<tm1.1Rsha>/Npr1<+> PMID:23464624
- Mir1a-2: Mir1a-2<tm1Dsr>/Mir1a-2<tm1Dsr> PMID:17397913
- Tnks: Tnks<em1(IMPC)Hmgu>/Tnks<em1(IMPC)Hmgu>
- Kcnn4: Kcnn4<tm1Rklr>/Kcnn4<tm1Rklr> PMID:16873714
- Elof1: Elof1<tm1.1(KOMP)Vlcg>/Elof1<+>
- Agl: Agl<tm1b(EUCOMM)Wtsi>/Agl<tm1b(EUCOMM)Wtsi>
- Casq2 (calsequestrin 2): Casq2<tm1Kpfe>/Casq2<tm1Kpfe> PMID:16932808
- Kcnj8 (potassium inwardly-rectifying channel, subfamily J, member 8): Kcnj8<em1Nich>/Kcnj8<+> PMID:30089727
- Lrp1: Lrp1<tm1.1(KOMP)Wtsi>/Lrp1<+>
- Esr2: Esr2<tm1Unc>/Esr2<tm1Unc> PMID:15781739
- Letmd1: Letmd1<em1(IMPC)Kmpc>/Letmd1<em1(IMPC)Kmpc>
- Myzap: Myzap<tm1Norf>/Myzap<tm1Norf> PMID:26719331
- Lama4 (laminin, alpha 4): Lama4<tm1.1(KOMP)Vlcg>/Lama4<tm1.1(KOMP)Vlcg>
- Scn5a: Scn5a<tm1.1Iba>/Scn5a<+> PMID:30144447
- Dusp16: Dusp16<em1(IMPC)Tcp>/Dusp16<em1(IMPC)Tcp>
- Hbegf: Hbegf<tm1Dcl>/Hbegf<tm1Dcl> PMID:12773386
- Hspa5: Hspa5<tm1.1(KOMP)Vlcg>/Hspa5<+>
- Dipk1a: Dipk1a<tm1a(EUCOMM)Wtsi>/Dipk1a<tm1a(EUCOMM)Wtsi>
- A1cf: A1cf<tm1b(EUCOMM)Hmgu>/A1cf<tm1b(EUCOMM)Hmgu>
- Hspb1: Hspb1<tm1.1(KOMP)Vlcg>/Hspb1<tm1.1(KOMP)Vlcg>
- Mybpc3 (myosin binding protein C, cardiac): Mybpc3<tm1Jse>/Mybpc3<tm1Jse> PMID:10545522; Mybpc3<tm1.1Jse>/Mybpc3<tm1.1Jse> PMID:10545522; Mybpc3<tm1Jse>/Mybpc3<tm1Jse> PMID:15059932; 2 more
- Speg: Speg<tm1Mkap>/Speg<tm1Mkap> PMID:19118250
- Rrad: Rrad<tm1Yec>/Rrad<tm1Yec> PMID:18056528; Rrad<tm1.1(KOMP)Vlcg>/Rrad<tm1.1(KOMP)Vlcg>
- Trim63 (tripartite motif-containing 63): Trim63<tm1Slbt>/Trim63<tm1Slbt> PMID:18157088
- Zfp787: Zfp787<em1(IMPC)J>/Zfp787<em1(IMPC)J>
- Cyb5d2: Cyb5d2<tm1.1(KOMP)Wtsi>/Cyb5d2<tm1.1(KOMP)Wtsi>
- Mpv17: Mpv17<em1(IMPC)J>/Mpv17<em1(IMPC)J>
- Tbc1d4: Tbc1d4<tm1.1Arte>/Tbc1d4<tm1.1Arte> PMID:21195350
- Msn: Msn<tm1b(EUCOMM)Hmgu>/Msn<tm1b(EUCOMM)Hmgu>
- Lztr1 (leucine-zipper-like transcriptional regulator, 1): Lztr1<em2Tumg>/Lztr1<+> PMID:39352760
- Apoe: Apoe<tm1Unc>/Apoe<tm1Unc> PMID:11045969
- Fgd5: Fgd5<em1(IMPC)Mbp>/Fgd5<+>
- Sirt7: Sirt7<tm1Evbo>/Sirt7<tm1Evbo> PMID:18239138
- Jam2: Jam2<tm1.1(KOMP)Mbp>/Jam2<tm1.1(KOMP)Mbp>
- Nek6: Nek6<tm1Dgen>/Nek6<tm1Dgen> PMID:24763737
- Nek2 (NIMA (never in mitosis gene a)-related expressed kinase 2): Nek2<tm1b(KOMP)Wtsi>/Nek2<tm1b(KOMP)Wtsi>
- Ldb3: Ldb3<tm6.2Chen>/Ldb3<tm6.2Chen> PMID:21303826
- Cdkn1b: Cdkn1b<tm1Ako>/Cdkn1b<tm1Ako> PMID:10417393
- Nexn: Nexn<tm1.1Zhh>/Nexn<tm1.1Zhh> PMID:26659360; Nexn<tm1.1Chen>/Nexn<tm1.1Chen> PMID:30982350
- Ube2f: Ube2f<em1(IMPC)Mbp>/Ube2f<+>
- Grb14: Grb14<tm1Daly>/Grb14<tm1Daly> PMID:14749734
- Zkscan17: Zkscan17<tm1b(EUCOMM)Wtsi>/Zkscan17<+>
- Cdk15: Cdk15<tm1b(KOMP)Wtsi>/Cdk15<tm1b(KOMP)Wtsi>
- Kcng2: Kcng2<em1(IMPC)Bay>/Kcng2<em1(IMPC)Bay>
- Myh6: Myh6<tm1.1Jpsc>/Myh6<tm2Jse> PMID:24829265
- Slc25a35: Slc25a35<tm1.1(KOMP)Vlcg>/Slc25a35<tm1.1(KOMP)Vlcg>
- Rilpl2 (Rab interacting lysosomal protein-like 2): Rilpl2<tm1b(KOMP)Wtsi>/Rilpl2<tm1b(KOMP)Wtsi>
- Ppargc1a: Ppargc1a<tm1Brsp>/Ppargc1a<tm1Brsp> PMID:16775082
- Vsig8: Vsig8<tm1.1(KOMP)Mbp>/Vsig8<tm1.1(KOMP)Mbp>
- Pla2g4a: Pla2g4a<tm1Jvb>/Pla2g4a<tm1Jvb> PMID:12808451
- Xlch: Xlch/? PMID:18424640
- Pkd1 (polycystin 1, transient receptor potential channel interacting): Pkd1<tm1Shh>/Pkd1<tm1.1Pcha> PMID:23064367
- Tmem181a: Tmem181a<tm1b(EUCOMM)Wtsi>/Tmem181a<tm1b(EUCOMM)Wtsi>
- Gas2l3: Gas2l3<tm1d(EUCOMM)Hmgu>/Gas2l3<tm1d(EUCOMM)Hmgu> PMID:28698371
- Atpaf1: Atpaf1<em1Cya>/Atpaf1<em1Cya> PMID:34375736
- Epas1: Epas1<tm1.1Fsl>/Epas1<tm1.1Fsl> PMID:23640890
- Klk1: Klk1<tm1Pmtn>/Klk1<tm1Pmtn> PMID:12933530
- Dnajb4: Dnajb4<tm1Suky>/Dnajb4<tm1Suky> PMID:35216179
- Slc6a20b: Slc6a20b<em1(IMPC)J>/Slc6a20b<em1(IMPC)J>
- Cox15: Cox15<tm1.1(KOMP)Vlcg>/Cox15<+>
- Scarb1: Scarb1<tm1b(EUCOMM)Wtsi>/Scarb1<tm1b(EUCOMM)Wtsi>
- Adam17: Adam17<tm1Imx>/Adam17<tm1Imx> PMID:14499647; Adam17<tm1.2Rain>/Adam17<tm1.2Rain> PMID:23354118
- Gpr142: Gpr142<tm1.1(KOMP)Vlcg>/Gpr142<tm1.1(KOMP)Vlcg>
- Stox2: Stox2<tm2b(EUCOMM)Hmgu>/Stox2<+>
- Arsj: Arsj<em1(IMPC)J>/Arsj<em1(IMPC)J>
- Exd1: Exd1<tm1b(EUCOMM)Hmgu>/Exd1<tm1b(EUCOMM)Hmgu>
- Dynlrb2 (dynein light chain roadblock-type 2): Dynlrb2<tm1a(KOMP)Wtsi>/Dynlrb2<+>
- Tbc1d25: Tbc1d25<Gt(IST10205D5)Tigm>/Y PMID:32210723
- Hsf4: Hsf4<tm1b(KOMP)Wtsi>/Hsf4<tm1b(KOMP)Wtsi>
- Btg1 (BTG anti-proliferation factor 1): Btg1<em1(IMPC)Mbp>/Btg1<em1(IMPC)Mbp>
- Rcan1: Rcan1<tm1Jmol>/Rcan1<tm1Jmol> PMID:16648267
- Kcnmb1: Kcnmb1<tm1Rwa>/Kcnmb1<tm1Rwa> PMID:11057658
- Pnpla2: Pnpla2<tm1Rze>/Pnpla2<tm1Rze> PMID:16675698
- Mir21a: Mir21a<tm1.1Eno>/Mir21a<tm1.1Eno> PMID:20978354
- Usp12: Usp12<tm1a(EUCOMM)Hmgu>/Usp12<tm1a(EUCOMM)Hmgu>
- Elk1: Elk1<tm1.1(KOMP)Vlcg>/Elk1<tm1.1(KOMP)Vlcg>
- Msx1: Msx1<tm1b(KOMP)Wtsi>/Msx1<+>
- Ergic2: Ergic2<em1(IMPC)Hmgu>/Ergic2<+>
- Afg1l: Afg1l<em1(IMPC)Kmpc>/Afg1l<em1(IMPC)Kmpc>
- Pfkm: Pfkm<tm1Fbos>/Pfkm<tm1Fbos> PMID:19696889
- Dcbld2 (discoidin, CUB and LCCL domain containing 2): Dcbld2<tm1a(KOMP)Wtsi>/Dcbld2<tm1a(KOMP)Wtsi>
- Mos: Mos<tm1.1(KOMP)Vlcg>/Mos<tm1.1(KOMP)Vlcg>
- Alpk3: Alpk3<Gt(OST149512)Lex>/Alpk3<Gt(OST149512)Lex> PMID:21441111; Alpk3<tm1b(EUCOMM)Hmgu>/Alpk3<tm1b(EUCOMM)Hmgu>
- Sorbs2: Sorbs2<tm1.1(KOMP)Mbp>/Sorbs2<tm1.1(KOMP)Mbp>
- Nfatc4: Nfatc4<tm1.1(KOMP)Vlcg>/Nfatc4<tm1.1(KOMP)Vlcg>
- 5430431A17Rik: 5430431A17Rik<em1Doca>/5430431A17Rik<em1Doca> PMID:30177572
- Dguok: Dguok<tm1.1Anka>/Dguok<tm1.1Anka> PMID:31127938
- Sgcd: Sgcd<tm1Ojml>/Sgcd<+> PMID:23695275
- Smarca1: Smarca1<tm1.1Pick>/Smarca1<tm1.1Pick> PMID:22516202; Smarca1<tm1.1Pick>/Y PMID:22516202
- Tnf: Lta/Tnf<tm1Eug>/Lta/Tnf<tm1Eug> PMID:16406654
- Vcpkmt: Vcpkmt<tm1.1(KOMP)Vlcg>/Vcpkmt<tm1.1(KOMP)Vlcg>
- Emd: Emd<tm1.1Stw>/Y PMID:25274778
- Hey2: Hey2<tm1Gess>/Hey2<tm1Gess> PMID:12372253; Hey2<tm1Kkb>/Hey2<tm1Kkb> PMID:15297376
- Pappa2: Pappa2<tm1Lex>/Pappa2<tm1Lex> PMID:21586553
- Ndufs6: Ndufs6<Gt(AR0138)Wtsi>/Ndufs6<Gt(AR0138)Wtsi> PMID:22474353
- Rnf10: Rnf10<tm1b(KOMP)Wtsi>/Rnf10<+>
- Emilin3: Emilin3<tm1.1(KOMP)Vlcg>/Emilin3<tm1.1(KOMP)Vlcg>
- Il24 (interleukin 24): Il24<tm1.1(KOMP)Vlcg>/Il24<tm1.1(KOMP)Vlcg>
- Crabp2: Crabp2<em1(IMPC)Mbp>/Crabp2<em1(IMPC)Mbp>
- Ier5l: Ier5l<em1(IMPC)J>/Ier5l<em1(IMPC)J>
- Elmod1: Elmod1<tm1b(EUCOMM)Hmgu>/Elmod1<tm1b(EUCOMM)Hmgu>
- Trappc2l: Trappc2l<em1(IMPC)Mbp>/Trappc2l<em1(IMPC)Mbp>
- Sod2: Sod2<tm1Cje>/Sod2<tm1Cje> PMID:11677043
- Cep68: Cep68<em1(IMPC)J>/Cep68<em1(IMPC)J>
- Stx11 (syntaxin 11): Stx11<em1(IMPC)Mbp>/Stx11<em1(IMPC)Mbp>
- Hdgfl1: Hdgfl1<em1(IMPC)Tcp>/Hdgfl1<+>
- Myl2: Myl2<tm2.1Chen>/Myl2<tm2.1Chen> PMID:22426213
- Ttc39a: Ttc39a<tm1b(KOMP)Mbp>/Ttc39a<tm1b(KOMP)Mbp>
- Gpld1: Gpld1<tm1.1(KOMP)Vlcg>/Gpld1<tm1.1(KOMP)Vlcg>
- Fbxw5: Fbxw5<em1Syli>/Fbxw5<em1Syli> PMID:32971071
- Grm6: Grm6<tm1b(EUCOMM)Wtsi>/Grm6<tm1b(EUCOMM)Wtsi>
- Dcp2: Dcp2<tm1b(KOMP)Wtsi>/Dcp2<+>
- Hipk2: Hipk2<tm2b(EUCOMM)Hmgu>/Hipk2<+>
- Fnip1: Fnip1<em1(IMPC)Ccpcz>/Fnip1<em1(IMPC)Ccpcz>
- Osm: Osm<tm1b(KOMP)Wtsi>/Osm<tm1b(KOMP)Wtsi>
- Rasa3: Rasa3<tm1b(KOMP)J>/Rasa3<+>
- Ace2: Ace2<tm1Hira>/Y PMID:16505206
- Cln8: Cln8<em1(IMPC)Mbp>/Cln8<em1(IMPC)Mbp>
- Adamtsl3: Adamtsl3<em1Apte>/Adamtsl3<em1Apte> PMID:36539599
- Dusp18: Dusp18<em1(IMPC)J>/Dusp18<em1(IMPC)J>
- Cmtr2: Cmtr2<tm1.1(KOMP)Vlcg>/Cmtr2<+>
- Nes: Nes<tm1b(KOMP)Wtsi>/Nes<tm1b(KOMP)Wtsi>
- Cdk12: Cdk12<em1(IMPC)Tcp>/Cdk12<+>
- Zmpste24: Zmpste24<tm1Otin>/Zmpste24<tm1Otin> PMID:11923874
- Dusp6: Dusp6<tm1Jmol>/Dusp6<tm1Jmol> PMID:18753132
- Abl1: Abl1<tm1Mlg>/Abl1<tm1Mlg> PMID:20080568
- Mapkbp1: Mapkbp1<tm1b(EUCOMM)Hmgu>/Mapkbp1<tm1b(EUCOMM)Hmgu>
- Qsox1: Qsox1<em1(IMPC)Kmpc>/Qsox1<em1(IMPC)Kmpc>
- Zfp52: Zfp52<em1(IMPV)J>/Zfp52<em1(IMPV)J>
- Vps33a: Vps33a<em2(IMPC)Tcp>/Vps33a<+>
- Ahr: Ahr<tm1Gonz>/Ahr<tm1Gonz> PMID:9396142; Ahr<tm2Bra>/Ahr<tm2Bra> PMID:12621046
- Epo: Epo<Tg(TAg/Epo)134.3LCPjr>/Epo<Tg(TAg/Epo)134.3LCPjr> PMID:12239150
- Ssbp2: Ssbp2<tm1b(KOMP)Wtsi>/Ssbp2<tm1b(KOMP)Wtsi>
- Tmprss6: Tmprss6<tm1b(EUCOMM)Wtsi>/Tmprss6<tm1b(EUCOMM)Wtsi>
- Trim55: Trim55<tm1Slbt>/Trim55<tm1Slbt> PMID:18157088
- AU021092: AU021092<tm1b(KOMP)Wtsi>/AU021092<tm1b(KOMP)Wtsi>
- Ppp2r5c: Ppp2r5c<em1(IMPC)Mbp>/Ppp2r5c<em1(IMPC)Mbp>
- Slc25a4: Slc25a4<tm1a(EUCOMM)Wtsi>/Slc25a4<tm1a(EUCOMM)Wtsi>
- Dbnl: Dbnl<tm1b(KOMP)Wtsi>/Dbnl<tm1b(KOMP)Wtsi>
- Ctnna3: Ctnna3<tm1.1Fvr>/Ctnna3<tm1.1Fvr> PMID:22421363
- Igf2r: Igf2r<tm2Arge>/Igf2r<+> PMID:8806828; Igf2r<tm1Arge>/Igf2r<+> PMID:8806828; Igf2r<tm2Arge>/Igf2r<tm2Arge> PMID:8806828; 3 more
- Parp8: Parp8<tm1.1(KOMP)Wtsi>/Parp8<tm1.1(KOMP)Wtsi>
- Mtg1 (mitochondrial ribosome-associated GTPase 1): Mtg1<em1Ywxu>/Mtg1<em1Ywxu> PMID:30707992
- Rab19: Rab19<tm1b(EUCOMM)Hmgu>/Rab19<tm1b(EUCOMM)Hmgu>
- Foxo3: Foxo3<tm1.1(KOMP)Vlcg>/Foxo3<tm1.1(KOMP)Vlcg>
- Pibf1 (progesterone immunomodulatory binding factor 1): Pibf1<tm1.1(KOMP)Vlcg>/Pibf1<+>
- Mpdz: Mpdz<em1(IMPC)J>/Mpdz<em1(IMPC)J>
- Lrrc15: Lrrc15<tm1b(KOMP)Wtsi>/Lrrc15<tm1b(KOMP)Wtsi>
- Zer1: Zer1<em1(IMPC)J>/Zer1<em1(IMPC)J>
- Cmtr1: Cmtr1<em1(IMPC)J>/Cmtr1<+>
- Cygb: Cygb<tm1b(EUCOMM)Wtsi>/Cygb<tm1b(EUCOMM)Wtsi>
- Fbxo41: Fbxo41<tm1.1(KOMP)Vlcg>/Fbxo41<tm1.1(KOMP)Vlcg>
- Wdr45: Wdr45<em1(IMPC)J>/Y
- Spz1: Spz1<em1(IMPC)Mbp>/Spz1<em1(IMPC)Mbp>
- Col1a2: Col1a2<tm1b(EUCOMM)Wtsi>/Col1a2<tm1b(EUCOMM)Wtsi>
- Tbl1xr1: Tbl1xr1<tm1b(EUCOMM)Hmgu>/Tbl1xr1<+>
- Xpo1: Xpo1<em1(IMPC)Mbp>/Xpo1<+>
- Rimklb (ribosomal modification protein rimK-like family member B): Rimklb<tm1.1(KOMP)Vlcg>/Rimklb<tm1.1(KOMP)Vlcg>
- Alkbh7: Alkbh7<tm1.1Klng>/Alkbh7<tm1.1Klng> PMID:23572141
- Bhlhe40: Bhlhe40<tm1b(KOMP)Wtsi>/Bhlhe40<tm1b(KOMP)Wtsi>
- Cacna1c (calcium channel, voltage-dependent, L type, alpha 1C subunit): Cacna1c<tm1Itl>/Cacna1c<tm1Itl> PMID:21216955; Cacna1c<tm2.1Wac>/Cacna1c<tm2.1Wac> PMID:25368181
- Lmod2: Lmod2<tm1(KOMP)Vlcg>/Lmod2<tm1(KOMP)Vlcg> PMID:26487682; Lmod2<Tn(pb-Act-RFP)1.1Zhu>/Lmod2<Tn(pb-Act-RFP)1.1Zhu> PMID:27274810
- Synm: Synm<tm1.1(KOMP)Vlcg>/Synm<tm1.1(KOMP)Vlcg> PMID:29247678
- Gpi1 (glucose-6-phosphate isomerase 1): Gpi1<b-m1Neu>/Gpi1<b-m1Neu> PMID:8417789; Gpi1<b-m2Neu>/Gpi1<b-m2Neu> PMID:8417789
- Xrcc5: Xrcc5<em1(IMPC)Ccpcz>/Xrcc5<em1(IMPC)Ccpcz>
- Cnot3: Cnot3<tm1Pngr>/Cnot3<+> PMID:20371351
- Bltp2: Bltp2<em1(IMPC)J>/Bltp2<+>
- Atp13a3: Atp13a3<em1(IMPC)J>/Atp13a3<em1(IMPC)J>
- Robo3: Robo3<em1(IMPC)H>/Robo3<+>
- Idua: Idua<tm1Efn>/Idua<tm1Efn> PMID:15979918
- Pskh1: Pskh1<tm1b(EUCOMM)Wtsi>/Pskh1<+>
- Rbm22: Rbm22<em1(IMPC)Mbp>/Rbm22<+>
- Mecp2: Mecp2<tm1.1Irsf>/Mecp2<+> PMID:25634563
- Prkab1: Prkab1<tm1b(KOMP)Wtsi>/Prkab1<tm1b(KOMP)Wtsi>
- Pld1: Pld1<tm1b(KOMP)Wtsi>/Pld1<tm1b(KOMP)Wtsi>
- Ppp1r3c (protein phosphatase 1, regulatory subunit 3C): Ppp1r3c<tm1Ars>/Ppp1r3c<+> PMID:12727934
- Cldn19: Cldn19<tm1.1(KOMP)Vlcg>/Cldn19<tm1.1(KOMP)Vlcg>
- Frmd6: Frmd6<em1(IMPC)H>/Frmd6<em1(IMPC)H>
- Htr1b: Htr1b<tm1.1(KOMP)Vlcg>/Htr1b<+>
- Polg: Polg<tm1.1Lrsn>/Polg<tm1.1Lrsn> PMID:15164064
- Gabarapl2: Gabarapl2<tm1b(EUCOMM)Hmgu>/Gabarapl2<+>
- Ankrd26: Ankrd26<Gt(XK525)Byg>/Ankrd26<Gt(XK525)Byg> PMID:18162531
- Ide: Ide<tm1a(EUCOMM)Wtsi>/Ide<tm1a(EUCOMM)Wtsi>
- Ltbp4: Ltbp4<Gt(U3Cre)1Vmel>/Ltbp4<Gt(U3Cre)1Vmel> PMID:12208849
- Hsd17b1: Hsd17b1<tm1.1(KOMP)Vlcg>/Hsd17b1<tm1.1(KOMP)Vlcg>
- Nptn: Nptn<tm1b(EUCOMM)Hmgu>/Nptn<tm1b(EUCOMM)Hmgu>
- Cacnb3: Cacnb3<tm1Acv>/Cacnb3<tm1Acv> PMID:12920136
- Kif26b (kinesin family member 26B): Kif26b<tm2b(KOMP)Wtsi>/Kif26b<+>
- Xirp2: Xirp2<tm1Itl>/Xirp2<tm1Itl> PMID:20093629
- C9: C9<tm1.1(KOMP)Vlcg>/C9<tm1.1(KOMP)Vlcg>
- Rasa1: Rasa1<tm1b(EUCOMM)Hmgu>/Rasa1<+>
- Pram1: Pram1<tm1b(EUCOMM)Wtsi>/Pram1<tm1b(EUCOMM)Wtsi>
- Pcsk5: Pcsk5<tm1b(KOMP)Mbp>/Pcsk5<+>
- Myo3b: Myo3b<tm1b(EUCOMM)Hmgu>/Myo3b<tm1b(EUCOMM)Hmgu>
- Lta: Lta/Tnf<tm1Eug>/Lta/Tnf<tm1Eug> PMID:16406654
- Mrps25 (mitochondrial ribosomal protein S25): Mrps25<tm1.1(KOMP)Vlcg>/Mrps25<+>
- Drd5: Drd5<tm1Sib>/Drd5<tm1Sib> PMID:12486173
- Mplkip: Mplkip<tm1.1(KOMP)Vlcg>/Mplkip<tm1.1(KOMP)Vlcg>
- Catsperz: Catsperz<tm1.1(KOMP)Vlcg>/Catsperz<tm1.1(KOMP)Vlcg>
- Bzw2: Bzw2<tm1b(KOMP)Mbp>/Bzw2<tm1b(KOMP)Mbp>
- Fgf9: Fgf9<tm1b(KOMP)Wtsi>/Fgf9<+>
- Pln: Pln<tm1Egk>/Pln<tm1Egk> PMID:11306600
- Cgref1: Cgref1<em1(IMPC)J>/Cgref1<em1(IMPC)J>
- Des: Des<tm1Cba>/Des<tm1Cba> PMID:11827695
- Serf1: Serf1<tm1a(EUCOMM)Hmgu>/Serf1<tm1a(EUCOMM)Hmgu>
- 2510009E07Rik: 2510009E07Rik<em1(IMPC)Ccpcz>/2510009E07Rik<em1(IMPC)Ccpcz>
- Bcl7b: Bcl7b<tm1b(EUCOMM)Wtsi>/Bcl7b<tm1b(EUCOMM)Wtsi>
- Plaat3: Plaat3<em1(IMPC)Tcp>/Plaat3<em1(IMPC)Tcp>
- Slc45a3: Slc45a3<tm1.1(KOMP)Vlcg>/Slc45a3<tm1.1(KOMP)Vlcg>
- Tmem79: Tmem79<tm1.1(KOMP)Wtsi>/Tmem79<tm1.1(KOMP)Wtsi>
- Ryr2: Ryr2<tm2.1Msnr>/Ryr2<tm2.1Msnr> PMID:23666671
- Ap1ar: Ap1ar<tm2b(EUCOMM)Hmgu>/Ap1ar<tm2b(EUCOMM)Hmgu>
- Mto1: Mto1<Gt(G019A03)Wrst>/Mto1<Gt(G019A03)Wrst> PMID:25506927
- Pde2a: Pde2a<em1(IMPC)H>/Pde2a<+>
- Arrb1: Arrb1<tm1b(KOMP)Wtsi>/Arrb1<tm1b(KOMP)Wtsi>
- Fkbp1b: Fkbp1b<tm1Syf>/Fkbp1b<tm1Syf> PMID:11907581
- Epb41l1: Epb41l1<tm1b(EUCOMM)Wtsi>/Epb41l1<tm1b(EUCOMM)Wtsi>
- Thbs4 (thrombospondin 4): Thbs4<tm1Dgen>/Thbs4<tm1Dgen> PMID:22362893
- Agtr1a: Agtr1a<tm1Ecl>/Agtr1a<tm1Ecl> PMID:17607364
- Rnf31: Rnf31<tm1b(KOMP)Wtsi>/Rnf31<+>
- Ctsl: Ctsl<tm1Cptr>/Ctsl<tm1Cptr> PMID:11972068
- Cyp11b1: Cyp11b1<tm1Chjk>/Cyp11b1<tm1Chjk> PMID:19029289
- Krt17: Krt17<tm1.1(KOMP)Vlcg>/Krt17<+>
- Mstn: Mstn<tm1Sjl>/Mstn<tm1Sjl> PMID:17592022
- Iigp1c (interferon inducible GTPase 1C): Iigp1c<em1(IMPC)Hmgu>/Iigp1c<em1(IMPC)Hmgu>
- Mylk3: Mylk3<tm1Jtst>/Mylk3<tm1Jtst> PMID:20943660; Mylk3<tm1Jtst>/Mylk3<+> PMID:20943660; Mylk3<tm1.1Hkas>/Mylk3<tm1.1Hkas> PMID:23095280
- Etfb: Etfb<em1(IMPC)Hmgu>/Etfb<+>
- Trex1: Trex1<em1(IMPC)Ccpcz>/Trex1<em1(IMPC)Ccpcz>
- Actc1dt: Actc1dt<tm1Kwan>/Actc1dt<tm1Kwan> PMID:30832495
- Pla2g4b: Pla2g4b<tm1b(EUCOMM)Wtsi>/Pla2g4b<tm1b(EUCOMM)Wtsi>
- Acvr1c: Acvr1c<tm1b(EUCOMM)Hmgu>/Acvr1c<tm1b(EUCOMM)Hmgu>
- Zbtb32: Zbtb32<tm1b(KOMP)Mbp>/Zbtb32<tm1b(KOMP)Mbp>
- Itgb3: Itgb3<tm1Hyn>/Itgb3<tm1Hyn> PMID:17184791; Itgb3<tm1Hyn>/Itgb3<+> PMID:17184791
- Epb41l5: Epb41l5<tm1a(EUCOMM)Hmgu>/Epb41l5<+>
- Pacsin2: Pacsin2<tm1b(EUCOMM)Hmgu>/Pacsin2<tm1b(EUCOMM)Hmgu>
- Mtus1: Mtus1<Gt(RRA048)Byg>/Mtus1<Gt(RRA048)Byg> PMID:22200760
- Fam161a: Fam161a<tm1b(KOMP)Wtsi>/Fam161a<tm1b(KOMP)Wtsi>
- Stk38: Stk38<tm1b(KOMP)Wtsi>/Stk38<+>
- Cp: Cp<tm1b(KOMP)Wtsi>/Cp<tm1b(KOMP)Wtsi>
- Ncor1: Ncor1<tm1.1Anh>/Ncor1<tm1.1Anh> PMID:21239618
- Ppp4c: Ppp4c<em1(IMPC)Ics>/Ppp4c<+>
- Actn4 (actinin alpha 4): Actn4<tm1a(EUCOMM)Wtsi>/Actn4<+>
- Hcn1: Hcn1<em1(IMPC)H>/Hcn1<em1(IMPC)H>
- Ezh2 (enhancer of zeste 2 polycomb repressive complex 2 subunit): Ezh2<em1Jbn>/Ezh2<+> PMID:29244146
- Trp53: Trp53<tm2Wahl>/Trp53<tm2Wahl> PMID:21724834
- Gsto2: Gsto2<tm2a(KOMP)Wtsi>/Gsto2<tm2a(KOMP)Wtsi>
- Cenpo: Cenpo<tm1b(KOMP)Mbp>/Cenpo<+>
- Fhod1 (formin homology 2 domain containing 1): Fhod1<em1(IMPC)J>/Fhod1<em1(IMPC)J>
- Wrap53: Wrap53<tm1b(EUCOMM)Wtsi>/Wrap53<+>
- Gimap8: Gimap8<tm1.1(KOMP)Vlcg>/Gimap8<tm1.1(KOMP)Vlcg>
- Rab36: Rab36<tm1b(KOMP)Wtsi>/Rab36<tm1b(KOMP)Wtsi>
- Dap (death-associated protein): Dap<tm1a(KOMP)Mbp>/Dap<tm1a(KOMP)Mbp>
- Hs3st3a1 (heparan sulfate (glucosamine) 3-O-sulfotransferase 3A1): Hs3st3a1<tm1(KOMP)Vlcg>/Hs3st3a1<tm1(KOMP)Vlcg>
- Ldha: Ldha<a-m1Neu>/Ldha<a-m1Neu> PMID:8224816
- Srcin1 (SRC kinase signaling inhibitor 1): Srcin1<tm1.1(KOMP)Vlcg>/Srcin1<+>
- Lcn2: Lcn2<tm1Aade>/Lcn2<tm1Aade> PMID:20332347; Lcn2<tm1b(KOMP)Wtsi>/Lcn2<tm1b(KOMP)Wtsi>
- Mon2: Mon2<em1(IMPC)J>/Mon2<+>
- Abcc9: Abcc9<em1Nich>/Abcc9<+> PMID:30089727; Abcc9<em1Nich>/Abcc9<em1Nich> PMID:30089727
- Cd36: Cd36<em1(IMPC)Mbp>/Cd36<em1(IMPC)Mbp>
- Neurl2: Neurl2<tm1.1(KOMP)Vlcg>/Neurl2<tm1.1(KOMP)Vlcg>
- Pate4: Pate4<tm1.1(KOMP)Mbp>/Pate4<tm1.1(KOMP)Mbp>
- Dnase1l2: Dnase1l2<tm1(KOMP)Wtsi>/Dnase1l2<tm1(KOMP)Wtsi>; Dnase1l2<tm1.1(KOMP)Wtsi>/Dnase1l2<tm1.1(KOMP)Wtsi>
- Pdp1: Pdp1<em1(IMPC)Mbp>/Pdp1<em1(IMPC)Mbp>
- Taco1: Taco1<em1(IMPC)J>/Taco1<em1(IMPC)J>
- Vdr: Vdr<tm1Mbd>/Vdr<tm1Mbd> PMID:12122115; Vdr<tm1Mbd>/Vdr<tm1Mbd> PMID:17275288; Vdr<tm1Mbd>/Vdr<+> PMID:17275289
- Gla: Gla<tm1Kul>/Y PMID:22574107
- Cpvl: Cpvl<em1(IMPC)Tcp>/Cpvl<em1(IMPC)Tcp>
- Cacna1i: Cacna1i<tm1b(KOMP)Wtsi>/Cacna1i<tm1b(KOMP)Wtsi>
- Slitrk2: Slitrk2<em1(IMPC)Mbp>/Y
- Rap1gap2: Rap1gap2<tm1b(EUCOMM)Hmgu>/Rap1gap2<tm1b(EUCOMM)Hmgu>
- Mgrn1: Mgrn1<em1(IMPC)Tcp>/Mgrn1<+>
- Rab24: Rab24<tm1.1(KOMP)Wtsi>/Rab24<tm1.1(KOMP)Wtsi>
- Pth2r: Pth2r<tm2a(KOMP)Wtsi>/Pth2r<tm2a(KOMP)Wtsi>
- Pdlim5: Pdlim5<tm1.1Chen>/Pdlim5<tm1.1Chen> PMID:20538684
- Phf20l1: Phf20l1<em1(IMPC)Tcp>/Phf20l1<em1(IMPC)Tcp>
- Atp2a2: Atp2a2<tm1Fwuy>/Atp2a2<tm1Fwuy> PMID:11679415
- Myo6: Myo6<chl>/Myo6<chl> PMID:23485424
- Fam120a (family with sequence similarity 120, member A): Fam120a<em1(IMPC)J>/Fam120a<em1(IMPC)J>
- Ptpn5: Ptpn5<tm1b(KOMP)Wtsi>/Ptpn5<tm1b(KOMP)Wtsi>
- Asb10: Asb10<tm2b(KOMP)Wtsi>/Asb10<tm2b(KOMP)Wtsi>
- Nemf (nuclear export mediator factor): Nemf<tm1b(EUCOMM)Hmgu>/Nemf<+>
- Bltp1: Bltp1<tm1b(EUCOMM)Hmgu>/Bltp1<+>
- Zfp14: Zfp14<tm1b(KOMP)Wtsi>/Zfp14<tm1b(KOMP)Wtsi>
- Fndc3b: Fndc3b<tm1.1(KOMP)Vlcg>/Fndc3b<+>
- Sprr3: Sprr3<tm1.1(KOMP)Vlcg>/Sprr3<tm1.1(KOMP)Vlcg>
- Rab34: Rab34<tm1b(EUCOMM)Hmgu>/Rab34<+>
- Gle1: Gle1<tm1a(EUCOMM)Wtsi>/Gle1<+>
- Tbc1d20: Tbc1d20<em1(IMPC)Mbp>/Tbc1d20<+>
- Ly86: Ly86<tm1a(KOMP)Wtsi>/Ly86<tm1a(KOMP)Wtsi>
- Vgll4: Vgll4<tm1b(EUCOMM)Hmgu>/Vgll4<tm1b(EUCOMM)Hmgu> PMID:30789911
- Gys1: Gys1<Gt(OST33395)Lex>/Gys1<Gt(OST33395)Lex> PMID:15282316
- Ube2a: Ube2a<tm1.1(KOMP)Vlcg>/Ube2a<tm1.1(KOMP)Vlcg>
- Fstl3 (follistatin-like 3): Fstl3<tm1Alsc>/Fstl3<tm1Alsc> PMID:17229845
- Ace: Ace<tm1Unc>/Ace<+> PMID:9039095
- Gucy2c: Gucy2c<tm1Gar>/Gucy2c<tm1Gar> PMID:21865642
- Notch3 (notch 3): Notch3<tm1.1(KOMP)Vlcg>/Notch3<tm1.1(KOMP)Vlcg>
- Fastk: Fastk<tm1.1(KOMP)Vlcg>/Fastk<tm1.1(KOMP)Vlcg>
- Kcnq1: Kcnq1<tm1Kpfe>/Kcnq1<tm1Kpfe> PMID:11226272
- Lep: Lep<ob>/Lep<ob> PMID:16246967; Lep<m1Yst>/Lep<m1Yst> PMID:21151569
- Klf3: Klf3<m1Cmhd>/Klf3<+> PMID:23874215; Klf3<Gt(XS0187)Wtsi>/Klf3<Gt(XS0187)Wtsi> PMID:23874215; Klf3<Gt(CH0516)Wtsi>/Klf3<Gt(CH0516)Wtsi> PMID:23874215
- Acsl5: Acsl5<tm1.1(KOMP)Vlcg>/Acsl5<tm1.1(KOMP)Vlcg>
- Hopx: Hopx<tm1Eno>/Hopx<tm1Eno> PMID:12297046
- Ap4e1: Ap4e1<tm1b(KOMP)Wtsi>/Ap4e1<tm1b(KOMP)Wtsi>
- Cdc20: Cdc20<tm1.1(KOMP)Vlcg>/Cdc20<+>
- Tmem203: Tmem203<em1(IMPC)H>/Tmem203<em1(IMPC)H>
- Marveld2: Marveld2<tm1.1Sria>/Marveld2<tm1.1Sria> PMID:23979167
- Man2a1: Man2a1<em1(IMPC)Hmgu>/Man2a1<em1(IMPC)Hmgu>
- Chtf18: Chtf18<tm1b(KOMP)Wtsi>/Chtf18<+>
- Tnni3: Tnni3<tm1.1Jdp>/Tnni3<tm1.1Jdp> PMID:22086914
- Raf1: Raf1<tm1.1Bgn>/Raf1<+> PMID:21339642; Raf1<tm2.1Ara>/Raf1<tm2.1Ara> PMID:22826437
- Bach1 (BTB and CNC homology 1, basic leucine zipper transcription factor 1): Bach1<tm1.1(KOMP)Vlcg>/Bach1<+>
- Hirip3: Hirip3<tm1.1(KOMP)Mbp>/Hirip3<tm1.1(KOMP)Mbp>
- Odc1: Odc1<tm1b(EUCOMM)Hmgu>/Odc1<+>
- Mmp8: Mmp8<tm1.1(KOMP)Vlcg>/Mmp8<tm1.1(KOMP)Vlcg>
- Rgl1: Rgl1<em1(IMPC)Mbp>/Rgl1<+>
- Slc35b4: Slc35b4<tm1.1(KOMP)Vlcg>/Slc35b4<+>
- Sptssb: Sptssb<tm1b(KOMP)Mbp>/Sptssb<tm1b(KOMP)Mbp>
- Mid1 (midline 1): Mid1<em1(IMPC)Mbp>/Mid1<+>
- Rcc2 (regulator of chromosome condensation 2): Rcc2<tm1b(EUCOMM)Wtsi>/Rcc2<tm1b(EUCOMM)Wtsi>
- Mir503hg: Mir503hg<em1Jina>/Mir503hg<em1Jina> PMID:36929003
- Ptpn11: Ptpn11<tm4.2Bgn>/Ptpn11<+> PMID:21339643; Ptpn11<tm4.2Bgn>/Ptpn11<+> PMID:32584792
- Sgta: Sgta<tm1.1Drmcr>/Sgta<tm1.1Drmcr> PMID:27358191
- Rpa1: Rpa1<tm1b(KOMP)Wtsi>/Rpa1<+>
- Ash1l: Ash1l<tm2b(EUCOMM)Hmgu>/Ash1l<+>
- Dusp14: Dusp14<em1Lyg>/Dusp14<em1Lyg> PMID:26891723
- Zfp398 (zinc finger protein 398): Zfp398<em1(IMPC)Mbp>/Zfp398<em1(IMPC)Mbp>
- Mir129-2: Mir129-2<em1(IMPC)Kmpc>/Mir129-2<em1(IMPC)Kmpc>
- Gimap6: Gimap6<tm1b(KOMP)Wtsi>/Gimap6<tm1b(KOMP)Wtsi>
- Fut2b: Sec1<tm1a(EUCOMM)Wtsi>/Sec1<tm1a(EUCOMM)Wtsi>
- Amotl2: Amotl2<em1(IMPC)Mbp>/Amotl2<em1(IMPC)Mbp>
- Amer1: Amer1<tm1.2Nbar>/Y PMID:21571217
- Cdk19: Cdk19<em1(IMPC)J>/Cdk19<+>
- Cops7a: Cops7a<tm1b(KOMP)Mbp>/Cops7a<tm1b(KOMP)Mbp>
- Atg2b: Atg2b<em1(IMPC)J>/Atg2b<em1(IMPC)J>
- Ric1: Ric1<tm1a(EUCOMM)Hmgu>/Ric1<tm1a(EUCOMM)Hmgu>
- Cast (calpastatin): Cast<tm1.1(KOMP)Vlcg>/Cast<tm1.1(KOMP)Vlcg>

Identifier: MP:0002833
Parent terms: is a enlarged heart; is a abnormal heart weight
